MULBERROFURAN W
Homo sapiens, Probes & Drugs

Targets (4):
- EPAS1 (endothelial PAS domain protein 1): cellular pActivity 5.22
- HIF1A (hypoxia inducible factor 1 subunit alpha): cellular pActivity 5.22
- PNLIP (pancreatic lipase): biochemical pActivity 6.16
- PTPN1 (protein tyrosine phosphatase non-receptor type 1): biochemical pActivity 5.57
